# hsa-miR-583

Organism: Homo sapiens
Source: Harmonizome dataset TargetScan Predicted Conserved microRNA Targets
Set type: microRNA
Association: target gene-microRNA associations predicted using conserved miRNA seed sequences
Measurement: association by computational motif search

microRNA 583. microRNAs (miRNAs) are short (20-24 nt) non-coding RNAs that are involved in post-transcriptional regulation of gene expression in multicellular organisms by affecting both the stability and translation of mRNAs. miRNAs are transcribed by RNA polymerase II as part of capped and polyadenylated primary transcripts (pri-miRNAs) that can be either protein-coding or non-coding. The primary transcript is cleaved by the Drosha ribonuclease III enzyme to produce an approximately 70-nt stem-loop precursor miRNA (pre-miRNA), which is further cleaved by the cytoplasmic Dicer ribonuclease to generate the mature miRNA and antisense miRNA star (miRNA*) products. The mature miRNA is incorporated into a RNA-induced silencing complex (RISC), which recognizes target mRNAs through imperfect base pairing with the miRNA and most commonly results in translational inhibition or destabilization of the target mRNA. The RefSeq represents the predicted microRNA stem-loop. [provided by RefSeq, Sep 2009] (NCBI Entrez Gene Database, 693168)

Genes (354):
YTHDF3, WNT11, MST1, SNX29, ENTPD4, S100PBP, LMO7, NAPB, RNF139, HNRNPC, C3orf52, ZFYVE16, KIAA0319L, RCAN2, FUT8, SPATS2, USP34, ZNF566, ERG28, TAF4, RYR3, OTX1, SLC25A27, GPR176, EIF4A2,
EN2, GADL1, RPGRIP1L, BNIPL, MVB12B, INO80D, CNOT4, TMEM64, MARCHF3, PRKCE, MAGT1, SPCS3, YWHAH, NFATC3, NOX4, ADRA1D, ZBTB18, NABP2, PHF14, UBR7, MARCHF10, NIPSNAP2, ICMT, TMEM47, CUX2,
TTC39C, DACT3, LRRC59, KLF8, PIAS3, MED13, RHOBTB2, ZNF512, TMEM41B, KDM6A, GTF3C2, RREB1, LRP1B, SSX2IP, MIDEAS, PSME3, WNK3, MFAP5, NOS1AP, RING1, SNX25, BAG4, FLT1, CLCN3, USP37,
LSM14B, LIF, SYT7, ESR1, COL22A1, PHC3, VAC14, TRAPPC3, PLEKHJ1, S100B, LTBP3, PLCH1, TOMM70, CMTM4, TMEM9B, TFRC, CCDC120, MXD3, SEPTIN3, STUM, PARP8, BIRC6, MGAT4A, RBM15, PAK4,
SRPK2, SKP1, ZZZ3, FAM120A, GLG1, RASAL2, USP27X, SLC11A1, BDNF, TENT5C, CEP85L, PRRT3, PLP1, ZBTB8B, CASK, PPP4R3B, TXLNG, PPP4R3A, VMAC, RAB2B, SIK1, REPS2, CYLD, TSHZ3, RANBP10,
SEPTIN7, FBXO45, FAM135B, HIPK2, CRBN, SGO1, PTPN3, FYN, ZNRF3, MID1, NME6, RPS10-NUDT3, NUDT3, KDM5C, SNX8, RBM11, MACROD2, PPP1R17, FNDC5, SORBS1, POU4F1, CPEB4, CBX5, NUAK1, MARCHF5,
GAPVD1, CSGALNACT2, KSR1, SELENOT, XTBD1, NDUFB5, UNC5B, CCAR2, KLHL9, DDX5, FNDC4, SYS1, DDX3X, JAK1, PPT2, SLC25A30, YWHAG, EDAR, APC, LDLRAD4, CNOT6, LAMC2, BRWD3, ETV6, HPN,
STK4, FOXE1, TRPC1, FAM78A, ZDHHC18, TENM1, TANC2, TBC1D22B, PTCH1, IGSF3, RIMBP2, EXD2, CEP63, DOK4, KCNQ3, RBBP4, ARK2C, CELF6, RAPSN, CWC25, GALNT7, ELOB, GABPA, COG5, BMPR2,
UNC5C, CLDN1, ZSWIM3, NTSR1, PSMB11, KCNK1, ARIH2, FBRSL1, UQCRB, CRIM1, LCORL, PPM1A, TBX1, CLCN5, GAP43, TMEM178A, NBEA, MDGA2, TRERF1, KPNA6, ID2, LUC7L3, EGFL8, SEZ6L, KCTD15,
FSCN1, SINHCAF, ELAVL2, SLIT1, CREB3L2, GPD1L, CNR1, ADARB2, IRF2BP1, ARID1A, CACNG4, SRRM3, IMPG2, TRPS1, SYT1, RBM25, KIF3B, C21orf91, TUBB4B, XPR1, ZNF516, PA2G4, RBSN, SOX9, CALM1,
KCNJ12, EFNA3, TAL1, NR1D2, ZNF70, PTPRU, SOX13, SRGAP2, ZNF250, CREBZF, UBASH3B, DPY19L1, CACNA1E, RAPGEFL1, CWF19L1, PTP4A1, SLC19A2, YOD1, AKAP19, ZNF862, ABL1, CAMK2N2, PIK3C2A, DIP2C, ORC4,
ZNF652, ASB8, TBC1D12, GPBP1, KPNA3, THSD7A, UNC5D, NEUROD2, SNX21, ANKRD52, GABRR1, IL6R, RPS6KA3, SRSF1, DYRK2, WNT5A, KCNC4, POM121C, VPS13D, CACNG7, MAFG, MCTP2, PCDH11Y, CPEB3, C17orf75,
RNF169, POM121, GPR173, ICA1L, STRN, MAP3K2, SYT15, LRATD1, C1GALT1, PRRG4, SLC35B4, MMP16, FOXN3, UVRAG, ASPNAT, SOX4, RORA, ARHGEF12, CNTNAP2, ZDHHC20, NEXMIF, FASTKD2, FAM120C, ASIC1, TGIF2,
PLAGL2, C3orf70, BTBD9, NLGN2, CELF1, CD47, TLK1, PTPRT, KLHDC10, KPNA4, METTL8, SRF, PLEKHM3, DDX6, RRP7A, ZC3H12B, SRCIN1, RAB14, MYCL, RIMS4, GAB1, SLC39A9, GPD1, PLEKHA6, AMER1,
PAX7, ZDHHC21, ZBTB44, SH3GLB1

Link: http://www.targetscan.org/cgi-bin/targetscan/vert_70/targetscan.cgi?mirg=hsa-miR-583
